Gene set: PMC2636986__F1
Species: Homo sapiens
Database: Harmonizome dataset PFOCR Pathway Figure Associations 2023
Description: Adaptor protein containing pleckstrin homology (PH) domain, phosphotyrosine-binding (PTB) domain, and leucine zipper motif (APPL1)-mediated adiponectin and insulin-signaling pathways (Pathway Figure Optical Character Recognition, )
Study: PMC2636986
Link: https://pfocr.wikipathways.org/figures/PMC2636986__F1.html
Set type: pathway

Genes (7):
RHOB, PDK1, TSC1, TSC2, ADIPOR1, APPL1, MTOR
